microRNA set: GO0045022 early endosome to late endosome transport
Species: Homo sapiens
Database: miEAA, miRWalk GO mature

microRNAs (21):
hsa-miR-1-3p, hsa-miR-103a-3p, hsa-miR-124-3p, hsa-miR-149-5p, hsa-miR-16-5p, hsa-miR-17-5p, hsa-miR-181a-3p, hsa-miR-181a-5p, hsa-miR-192-5p, hsa-miR-221-3p, hsa-miR-324-3p, hsa-miR-335-5p, hsa-miR-375-3p, hsa-miR-500a-3p, hsa-miR-615-3p, hsa-miR-7-5p, hsa-miR-760, hsa-miR-93-3p, hsa-miR-93-5p, hsa-miR-96-5p, hsa-miR-98-5p
